# primary coenzyme Q10 deficiency 6

Organism: Rattus norvegicus
Source: Alliance of Genome Resources disease annotations
Evidence codes: IEA electronic annotation

A primary coenzyme Q10 deficiency that has material basis in an autosomal recessive mutation of the COQ6 gene on chromosome 14q24.3.

Associated genes (1):
- Coq6 (coenzyme Q6 monooxygenase): implicated via orthology, IEA based on COQ6 (Hsa), COQ6 (Sce), Coq6 (Dme)

Identifier: DOID:0070243
Synonyms: COQ10D6; COQ6-RELATED CONDITION; familial steroid-resistant nephrotic syndrome with sensorineural deafness
Parent terms: is a coenzyme Q10 deficiency disease
